GO term: positive regulation of cell cycle G1/S phase transition
Species: Gallus gallus
Database: Gene Ontology annotations
Description: Any signaling pathway that activates or increases the activity of a cell cycle cyclin-dependent protein kinase to modulate the switch from G1 phase to S phase of the cell cycle.
Identifier: GO:1902808
Synonyms: up regulation of cell cycle G1/S phase transition; up-regulation of cell cycle G1/S phase transition; upregulation of cell cycle G1/S phase transition
Parent terms: is a positive regulation of cell cycle phase transition; is a regulation of cell cycle G1/S phase transition
Regulates: positively regulates cell cycle G1/S phase transition
Child terms with annotated genes: positive regulation of G1/S transition of mitotic cell cycle (24)
Aspect: biological process
Evidence codes: IBA biological aspect of ancestor; IEA electronic annotation; IMP mutant phenotype; ISS sequence or structural similarity

Genes annotated directly (4):
- CDC73 (cell division cycle 73): involved in, IEA; ISS
- FAM83D (family with sequence similarity 83, member D): involved in, IBA
- HSF1 (heat shock transcription factor 1): involved in, IMP (part of cellular response to heat) PMID:11387221
- HSF3 (heat shock factor protein 3): involved in, IMP (part of cellular response to heat) PMID:11387221

Genes annotated directly: involved in, IEA (5):
PKP3 STXBP4 PAF1 TBX2 GLI1

Further genes annotated to more specific terms (24):
LSM11, RRM2, EIF4G1, RGCC, SASS6, CCND2, KMT2E, RDX, CCNE1, MTBP, CCND1, CPSF3, FGF10, PLCB1, ADAMTS1, LSM10, ADAM17, RPTOR, STIL, ANKRD17, CENPJ, CCND3, STOX1, RRM1
